small ribosomal subunit rRNA binding
Candida albicans SC5314, Gene Ontology annotations

Binding to small ribosomal subunit RNA (SSU rRNA), a constituent of the small ribosomal subunit. In S. cerevisiae, this is the 18S rRNA.

Identifier: GO:0070181
Synonyms: 18S rRNA binding; SSU rRNA binding
Parent terms: is a rRNA binding
Aspect: molecular function
Evidence codes: IBA biological aspect of ancestor

Genes annotated directly (3):
- CAALFM_C104370CA (mitochondrial 37S ribosomal protein bS18m): enables, IBA
- CAALFM_CR02420WA (rRNA-binding ribosome biosynthesis protein): enables, IBA
- MRP17 (mitochondrial 37S ribosomal protein bS6m): enables, IBA
